cysteine-type carboxypeptidase activity
Xenopus tropicalis, Gene Ontology annotations

Catalysis of the hydrolysis of a single C-terminal amino acid residue from a polypeptide chain by a mechanism in which the sulfhydryl group of a cysteine residue at the active center acts as a nucleophile.

Identifier: GO:0016807
Parent terms: is a carboxypeptidase activity; is a cysteine-type exopeptidase activity
Aspect: molecular function
Evidence codes: IBA biological aspect of ancestor; IEA electronic annotation

Genes annotated directly (3):
- mindy2 (to MINDY lysine 48 deubiquitinase 2): enables, IBA
- ctsz (cathepsin Z): enables, IEA
- mindy1 (MINDY lysine 48 deubiquitinase 1): enables, IBA
